Organism: Homo sapiens
Source: DisGeNET, all sources
Class: Disease or Syndrome

Score 0.3 or more (7):
AKR1D1, MPV17, F2, OTC, VEGFA, ACADM, ORM1

Score 0.1 to 0.3 (118):
FAH IL18 ARG1 ASL ASS1 CPS1 RPS6 RPS9 RPS10 DGUOK POLG FECH ATP7B SERPINA1 POLG2 HLA-DRB1 LIPA TFAM CYP7B1 SCYL1 ACVRL1 ALB ATRX SLC25A20 CAV1
CPT1A CPT2 DAXX DKC1 DLD ENG F13A1 F13B FH FOS GALT GBA1 GBE1 GDF2 GPT IL12A IL12RB1 IRF5 SMAD4 MPI MT-ATP6 MT-ND1 MT-ND2 MT-ND3 MT-ND4
MT-ND5 MT-ND6 MT-TK MT-TL1 MT-TV MT-TW NDUFS4 PARN PCK1 PCK2 PEX1 PEX6 PEX10 PEX12 PEX13 PEX14 POU2AF1 PPARG PEX19 ABCD3 PEX2 PEX5 SC5D SMPD1 SPIB
TERC TERT MOGS EPM2A PEX3 PEX11B SLC7A7 PEX16 TJP2 SKIC3 TNFSF15 NR1H4 SLC25A15 WARS2 AGPAT2 TNPO3 AMACR IFT172 PTPN22 TINF2 BSCL2 COQ2 OSTM1 ACAD9 ALG6
IL21R MRPS7 RTEL1 WRAP53 NOP10 NHP2 PEX26 IFT122 ALG1 BTNL2 ALG8 MMEL1 USB1 ALG9 CTC1 HSD3B7 CAVIN1 NHLRC1

Score below 0.1, mostly text-mined (168):
TNF, FBL, IL6, GLUL, MARS1, CCL4, NUP210, HPGDS, NBAS, SLA2, AFP, GFER, GSTP1, IL1B, IL1RN, CXCL8, IL17A, MET, ATP8B1, PLAU, SCO1, SST, TALDO1, TGFB1, TP53,
ABCB11, SOCS1, SQSTM1, EIF2AK3, CCL4L2, TRMU, BMAL2, PNPLA3, NLRP3, SLCO6A1, GSTK1, CCL4L1, PARP1, JAG1, AHCY, AKT1, FAS, FASLG, AVP, BCHE, BDNF, CASP8, CCK, CEL, CHN1,
CHUK, CISH, COL11A2, CP, CRP, CYP2E1, DECR1, DLAT, EDN1, EGFR, ESR1, EZH2, F3, PTK2B, FGFR4, FOXO3, FLT1, GAST, GABPA, GPLD1, NR3C1, GSTM3, GSTT1, GSTZ1, HLA-DRB4,
HMGB1, HNF4A, HSPA1L, HSPA5, IDH2, IFNAR1, IFNG, IL2RA, IL10, ISG20, ITGA4, KCNQ1, KRT8, LECT2, LGALS3, LGALS3BP, EPCAM, MLN, MPO, NEDD4, NFE2L2, NOS1, NOS2, NPC1, SERPINE1,
REG3A, ABCB1, ABCB4, PIK3CA, PIK3CB, PIK3CD, PIK3CG, PLA2G4A, PLRG1, PRKAA1, PRKAA2, PRKAB1, PTPN1, RORA, ROS1, SCN1A, CCL2, SLC6A12, SLC12A2, SOD1, ADAM17, THPO, TK2, TLR1, TLR4,
UCP2, UQCRC2, WARS1, WNT5A, PTP4A1, CXCR4, ARHGEF5, NR4A3, KMT2D, EPX, TIMELESS, USP8, MSC, CD163, TANK, AKR1A1, PRDX4, NPC2, SLC27A5, RIPK3, NT5C2, TNFAIP8, SLC17A5, HAVCR1, SETD2,
FOXP3, EVL, RETN, OPRPN, TIPE2, PARP9, GFM1, IL33, IL17F, RBM45, GPBAR1, BTBD8, ASPG, MALAT1, MIR122, MIR146A, MIR223, MIR375

Disease: Liver Failure
UMLS: C0085605
